# response to lithium ion

Organism: Sus scrofa
Source: Gene Ontology annotations
Aspect: biological process
Evidence codes: IEA electronic annotation

Any process that results in a change in state or activity of a cell or an organism (in terms of movement, secretion, enzyme production, gene expression, etc.) as a result of a lithium (Li+) ion stimulus.

Genes annotated directly (1):
- IMPA2 (inositol monophosphatase 2): involved in, IEA

Further genes annotated to more specific terms (4):
- ADCY7 (adenylate cyclase 7)
- CDH1 (cadherin 1)
- SLC13A2 (solute carrier family 13 member 2)
- SLC13A5 (solute carrier family 13 member 5)

Identifier: GO:0010226
Parent terms: is a response to metal ion
Child terms with annotated genes: cellular response to lithium ion (4)
